Organism: Xenopus tropicalis
Source: Gene Ontology annotations
Aspect: biological process
Evidence codes: IBA biological aspect of ancestor; IEA electronic annotation

Genes annotated directly (1):
- omp (olfactory marker protein): acts upstream of or within, IEA

Genes annotated directly: involved in, IBA (311):
LOC101731097, LOC100493684, LOC100486623, LOC116407793, LOC116412148, LOC101733925, LOC105948131, LOC100485872, or5ar11b, LOC116407789, LOC116409615, LOC105945350, LOC101735092, LOC101731754, LOC101734017, LOC116412163, LOC116407788, LOC105945346, LOC108648080, LOC100488539, LOC116412139, LOC116412150, LOC116406837, LOC116409636, LOC116409613,
LOC100486140, or11an17, LOC108646265, slc24a4, LOC105945708, LOC101734811, or5ar35d, LOC116409643, LOC101735091, LOC116412152, LOC105945348, or10bl2, LOC101731944, or11an17b, LOC116409559, or13ar1, LOC100493187, LOC116406811, LOC116412141, LOC100498180, LOC105945565, or15e1d, LOC116412171, or2t27, LOC105945571,
LOC116412344, LOC116409624, LOC116412313, LOC100494911, or11an13g, LOC116412142, LOC116406841, LOC108648288, LOC116412140, LOC100485541, LOC108648069, LOC116409635, LOC100491783, LOC100491961, or5ar17b, LOC100493846, LOC116412151, LOC116412168, LOC116409658, LOC116409560, or6c3, LOC116407791, LOC101730534, LOC116407792, LOC116412172,
LOC116412180, LOC101731654, or5ap2, LOC116409529, LOC116407795, LOC116406815, LOC101730295, LOC116407997, or12d3, LOC116406830, or15i1, LOC100490612, LOC100485902, LOC105947814, or8a1, LOC100485726, LOC116412157, LOC116406808, or11l1, LOC116412160, or5ar7, LOC116407800, or5dd2, LOC116411006, LOC116412147,
LOC100491612, or11an13e, LOC100494756, LOC116409625, LOC116407799, LOC105945343, LOC105945323, LOC116407777, or5dk1, LOC116408212, LOC100485431, LOC116406814, LOC101730651, nxnl2, or11an16b, LOC108644787, LOC116412264, LOC108648388, LOC108648285, LOC116406844, LOC108648074, fam98b, LOC108648794, LOC116412368, LOC101732890,
LOC116407779, LOC116406842, LOC116409604, LOC116406806, LOC101731163, LOC116412339, LOC116406812, LOC116412342, LOC116412177, LOC101732303, LOC100492663, or15h1i, LOC100490278, or5ar36, LOC101732877, LOC108648152, LOC100488194, LOC101735291, LOC105945566, LOC116406843, or15e1n, LOC116406810, or5i1, LOC108648065, or11an15,
or5b12, LOC116412170, LOC100493003, LOC101731498, LOC116409626, or11an18, or5f1l1.3, LOC116412169, LOC101733075, or5f1l1, or1s1, or5ar54, LOC116412346, LOC100488958, LOC116412161, or5do4f, or8g1, or5ar27b, LOC108646263, or5ar31, or15a4, or15a1f, or11an14, or10g2, LOC116409629,
LOC105945395, LOC116409622, or5f1l1.2, LOC108646269, LOC100489938, LOC100492592, LOC108646266, LOC116412258, LOC101734359, or15e1w, LOC100486940, or5f1l2, or15e1ac, LOC101735260, or5do10b, or13as1, or5do5, LOC100491305, LOC100490793, LOC101731098, or11an13h, or13c2, LOC105945400, or5dd1d, LOC100491289,
LOC105945568, LOC116409638, LOC101733857, or11an13d, or13au2, or11an13c, LOC105945325, LOC100497081, LOC108648068, or5au1, LOC116412178, LOC100497240, LOC100485882, LOC101734973, LOC105946865, LOC116412173, or7c1, LOC105948384, LOC116412179, LOC108648286, LOC100491161, LOC100492011, or13ar5, LOC101734540, LOC116406807,
LOC116412166, or8u9, LOC116407668, or2bd1, or13c5, LOC116406838, or15h1k, LOC116412176, LOC101731224, or5ar32, LOC101733358, LOC100494882, or15f2, LOC116409530, LOC100498054, LOC116406805, LOC116406839, LOC100496160, or1ax2b, LOC101732835, or15h3, LOC101730267, or12n1, LOC108648073, or5do5f,
LOC116409599, LOC116412338, LOC105945398, LOC116407801, XB5946328, LOC116412144, LOC100493565, LOC108648796, LOC116407782, LOC116409630, LOC116412341, LOC116409655, LOC116412167, LOC116407790, LOC116406804, LOC105947090, LOC116407797, LOC116409494, LOC116407798, or5dd2b, LOC101731992, LOC116407794, LOC100497872, LOC101732976, LOC116412165,
LOC108646245, or5do10, LOC105945344, LOC116407778, LOC100485078, LOC100486431, LOC116412175, LOC116412154, or11h4, LOC105945888, LOC105948380, LOC116406816, LOC116412345, LOC101730588, or5dd3, or5m8, LOC116407787, LOC100491436, LOC116412138, LOC100491417, LOC116407796, LOC116409628, LOC100492797, LOC100491787, LOC105947815,
LOC116412343, or15a2, or13ar4, or11an19, LOC100492335, LOC105945567, LOC100490739, LOC108648797, or15e1p, LOC100489493, XB5876791

Further genes annotated to more specific terms (81):
- LOC116409648
- LOC100485112 (olfactory receptor 10A7-like)
- LOC116408616
- or2t4 (olfactory receptor family 2 subfamily T member 4)
- LOC101730344
- or64h1 (olfactory receptor family 64 subfamily H member 1)
- LOC100489544
- LOC100489874
- or65b8 (olfactory receptor family 65 subfamily B member 8)
- LOC116409554
- LOC116409548
- LOC116406832
- LOC100495989 (odorant receptor 131-2)
- LOC101735195
- or65b3 (olfactory receptor family 65 subfamily B member 3)
- LOC116411024
- LOC116408614
- LOC101730256
- LOC116409553
- LOC100489384
- LOC100497451
- LOC100489228
- gpr148 (G protein-coupled receptor 148)
- or5l1 (olfactory receptor family 5 subfamily L member 1)
- LOC116409587
- or64i1 (olfactory receptor family 64 subfamily I member 1)
- LOC100492027
- LOC100497132
- LOC100496978
- LOC116408613
- LOC116409632
- LOC116409645
- LOC116409545
- or2t2 (olfactory receptor family 2 subfamily T member 2)
- LOC116409644
- or10bn1b (olfactory receptor family 10 subfamily BN member 1B)
- LOC116409550
- LOC100485695
- LOC116409633
- LOC100497608
- LOC116409556
- LOC100488285
- LOC100488505 (olfactory receptor 2G3-like)
- LOC116408611
- LOC116409646
- LOC116409647
- or64i3 (olfactory receptor family 64 subfamily I member 3)
- LOC116409547
- LOC116409593
- LOC100494661
- LOC116406809
- LOC100498228 (putative gustatory receptor clone PTE03)
- LOC100498544
- LOC108648841
- LOC116409642
- LOC100485036
- LOC116409552
- or64j1 (olfactory receptor family 64 subfamily J member 1)
- LOC116409637
- or13ar3 (olfactory receptor family 13 subfamily AR member 3)
- or16h2b (olfactory receptor family 16 subfamily H member 2B)
- LOC100491799
- or64i4 (olfactory receptor family 64 subfamily I member 4)
- LOC100496130 (odorant receptor 131-2-like)
- LOC116409631
- LOC100489435
- LOC116409584
- LOC116409549
- LOC101734834
- LOC116411025
- LOC116409555
- LOC116409585
- LOC116409639
- LOC116407775
- LOC100496538
- LOC116408612 (putative gustatory receptor clone PTE03)
- or16h2c (olfactory receptor family 16 subfamily H member 2C)
- LOC116409649
- LOC100495609 (odorant receptor 131-2)
- LOC116409546
- LOC100485793

GO term: sensory perception of smell
The series of events required for an organism to receive an olfactory stimulus, convert it to a molecular signal, and recognize and characterize the signal. Olfaction involves the detection of chemical composition of an organism's ambient medium by chemoreceptors. This is a neurological process.
Identifier: GO:0007608
Synonyms: olfaction; scent perception; sense of smell; smell perception
Parent terms: is a sensory perception of chemical stimulus
Child terms with annotated genes: detection of chemical stimulus involved in sensory perception of smell (81)
